GO term: isocitrate dehydrogenase (NADP+) activity
Species: Gallus gallus
Database: Gene Ontology annotations
Description: Catalysis of the reaction: isocitrate + NADP+ = 2-oxoglutarate + CO2 + NADPH.
Identifier: GO:0004450
Synonyms: isocitrate (NADP) dehydrogenase activity; isocitrate (nicotinamide adenine dinucleotide phosphate) dehydrogenase activity; isocitrate dehydrogenase (NADP) activity; isocitrate dehydrogenase (NADP-dependent) activity; isocitrate:NADP+ oxidoreductase (decarboxylating); NADP isocitric dehydrogenase activity
Parent terms: is a isocitrate dehydrogenase [NAD(P)+] activity
Aspect: molecular function
Evidence codes: IBA biological aspect of ancestor; IEA electronic annotation

Genes annotated directly (2):
- IDH1 (isocitrate dehydrogenase (NADP(+)) 1, cytosolic): enables, IEA; IBA
- IDH2 (isocitrate dehydrogenase (NADP(+)) 2, mitochondrial): enables, IEA; IBA
